Gene list: axoneme assembly
Species: Danio rerio
Database: FishEnrichr library Phenotype GeneRIF Predicted zscore
Set type: genes predicted for the term from their co-expression with genes already linked to it

Genes (61):
- ahi1 (Abelson helper integration site 1)
- aldh1a2 (aldehyde dehydrogenase 1 family, member A2)
- amh (anti-Mullerian hormone)
- aspm (assembly factor for spindle microtubules)
- aurka (aurora kinase A)
- bbip1 (BBSome interacting protein 1)
- casp2 (caspase 2, apoptosis-related cysteine peptidase)
- cdc14aa (cell division cycle 14Aa)
- cdc25b (cell division cycle 25B)
- cdk2 (cyclin dependent kinase 2)
- cdkl1 (cyclin dependent kinase like 1 (CDC2 related kinase))
- cep72 (centrosomal protein 72)
- cetn4 (centrin 4)
- cfap298 (cilia and flagella associated protein 298)
- cfap53 (cilia and flagella associated protein 53)
- cftr (CF transmembrane conductance regulator)
- cyp11a1.2 (cytochrome P450 family 11 subfamily A member 1, tandem duplicate 2)
- daw1 (dynein assembly factor with WD repeats 1)
- ddx27 (DEAD-box helicase 27)
- dmrt1 (doublesex and mab-3 related transcription factor 1)
- dnaaf4 (dynein axonemal assembly factor 4)
- dpy30 (dpy-30 histone methyltransferase complex regulatory subunit)
- drc4 (dynein regulatory complex subunit 4)
- dzip1l (DAZ interacting zinc finger protein 1 like)
- eftud2 (elongation factor Tu GTP binding domain containing 2)
- ehd1b (EH domain containing 1b)
- elavl2 (ELAV like RNA binding protein 2)
- esco2 (establishment of sister chromatid cohesion N-acetyltransferase 2)
- foxj1a (forkhead box J1a)
- gsdf (gonadal somatic cell derived factor)
- hmmr (hyaluronan mediated motility receptor)
- ift38 (intraflagellar transport 38)
- ift56 (intraflagellar transport 56)
- ift88 (intraflagellar transport 88 homolog)
- irag2 (inositol 1,4,5-triphosphate receptor associated 2)
- kcnn1b (potassium calcium-activated channel subfamily N member 1b)
- kif11 (kinesin family member 11)
- kif17 (kinesin family member 17)
- map9 (microtubule-associated protein 9)
- mustn1a (musculoskeletal, embryonic nuclear protein 1a)
- ncaph (non-SMC condensin I complex, subunit H)
- ncln (nicalin)
- nusap1 (nucleolar and spindle associated protein 1)
- oc90 (otoconin 90)
- odad3 (outer dynein arm docking complex subunit 3)
- ofd1 (OFD1 centriole and centriolar satellite protein)
- pgr (progesterone receptor)
- piwil1 (piwi-like RNA-mediated gene silencing 1)
- plk1 (polo-like kinase 1 (Drosophila))
- prok2 (prokineticin 2)
- racgap1 (Rac GTPase activating protein 1)
- rbmx (RNA binding motif protein X-linked)
- rnf213a (ring finger protein 213a)
- ruvbl2 (RuvB-like AAA ATPase 2)
- slc2a10 (solute carrier family 2 member 10)
- ssrp1a (structure specific recognition protein 1a)
- stk36 (serine/threonine kinase 36 (fused homolog, Drosophila))
- sycp1 (synaptonemal complex protein 1)
- tmem67 (transmembrane protein 67)
- ttk (ttk protein kinase)
- ttll3 (tubulin tyrosine ligase-like family, member 3)
